Organism: Mus musculus
Source: miEAA, GO Annotations indirect mature

microRNAs (52):
- mmu-miR-466d-5p
- mmu-miR-466b-3p
- mmu-miR-7a-1-3p
- mmu-miR-3473a
- mmu-miR-674-5p
- mmu-miR-3087-3p
- mmu-miR-1905
- mmu-miR-129-1-3p
- mmu-miR-544-5p
- mmu-miR-3097-3p
- mmu-miR-19b-3p
- mmu-miR-301b-3p
- mmu-miR-129-2-3p
- mmu-miR-881-3p
- mmu-miR-466k
- mmu-miR-204-5p
- mmu-miR-466m-3p
- mmu-miR-667-3p
- mmu-miR-211-5p
- mmu-miR-3473d
- mmu-miR-149-5p
- mmu-miR-343
- mmu-miR-15a-5p
- mmu-miR-1b-5p
- mmu-miR-466l-5p
- mmu-miR-466p-3p
- mmu-miR-758-3p
- mmu-miR-124-3p
- mmu-miR-1264-3p
- mmu-miR-7a-2-3p
- mmu-miR-26a-5p
- mmu-miR-717
- mmu-miR-466c-3p
- mmu-miR-185-5p
- mmu-miR-329-3p
- mmu-miR-362-3p
- mmu-miR-3064-5p
- mmu-miR-132-3p
- mmu-miR-9-5p
- mmu-miR-5101
- mmu-miR-340-5p
- mmu-miR-741-3p
- mmu-miR-882
- mmu-miR-3085-3p
- mmu-miR-466f-3p
- mmu-miR-181a-5p
- mmu-miR-24-3p
- mmu-miR-466o-3p
- mmu-miR-466i-5p
- mmu-miR-21a-3p
- mmu-miR-145a-5p
- mmu-miR-324-3p

microRNA set: dopamine metabolic process (GO:0042417)
